Set: Natural Killer Cell (id:449)
Species: Homo sapiens
Database: Enrichr library HuBMAP ASCT plus B augmented w RNAseq Coexpression
Set type: marker genes of a cell type
Resource: https://hubmapconsortium.github.io/ccf-asct-reporter/

Genes (100):
- PARVG (parvin gamma)
- TIPE2 (TNF alpha induced protein 8 like 2)
- CD96 (CD96 molecule)
- SNX20 (sorting nexin 20)
- GRAP2 (GRB2 related adaptor protein 2)
- TRAF3IP3 (TRAF3 interacting protein 3)
- TBX21 (T-box transcription factor 21)
- FCRL6 (Fc receptor like 6)
- GIMAP1 (GTPase, IMAP family member 1)
- GIMAP5 (GTPase, IMAP family member 5)
- CD3E (CD3 epsilon subunit of T-cell receptor complex)
- CCR5 (C-C motif chemokine receptor 5)
- PYHIN1 (pyrin and HIN domain family member 1)
- MYO1F (myosin IF)
- TNFSF8 (TNF superfamily member 8)
- SLAMF6 (SLAM family member 6)
- RUNX3 (RUNX family transcription factor 3)
- RASAL3 (RAS protein activator like 3)
- IKZF1 (IKAROS family zinc finger 1)
- CYTIP (cytohesin 1 interacting protein)
- ICOS (inducible T cell costimulator)
- CD300A (CD300a molecule)
- GZMH (granzyme H)
- PRF1 (perforin 1)
- LCP2 (lymphocyte cytosolic protein 2)
- PSTPIP1 (proline-serine-threonine phosphatase interacting protein 1)
- LTB (lymphotoxin beta)
- HCST (hematopoietic cell signal transducer)
- CST7 (cystatin F)
- TIGIT (T cell immunoreceptor with Ig and ITIM domains)
- GZMM (granzyme M)
- TRBC1 (T cell receptor beta constant 1)
- DOK2 (docking protein 2)
- ACAP1 (ArfGAP with coiled-coil, ankyrin repeat and PH domains 1)
- PTPRC (protein tyrosine phosphatase receptor type C)
- ZNF683 (zinc finger protein 683)
- TAGAP (T cell activation RhoGTPase activating protein)
- ARHGAP9 (Rho GTPase activating protein 9)
- GZMA (granzyme A)
- S1PR4 (sphingosine-1-phosphate receptor 4)
- CCL5 (C-C motif chemokine ligand 5)
- IL10RA (interleukin 10 receptor subunit alpha)
- TRAC (T cell receptor alpha constant)
- GMFG (glia maturation factor gamma)
- TRDC (T cell receptor delta constant)
- FASLG (Fas ligand)
- GIMAP7 (GTPase, IMAP family member 7)
- UBASH3A (ubiquitin associated and SH3 domain containing A)
- GNLY (granulysin)
- MYO1G (myosin IG)
- CXCR3 (C-X-C motif chemokine receptor 3)
- CD52 (CD52 molecule)
- PTPRCAP (protein tyrosine phosphatase receptor type C associated protein)
- ARHGAP30 (Rho GTPase activating protein 30)
- AOAH (acyloxyacyl hydrolase)
- P2RY10 (P2Y receptor family member 10)
- IL2RG (interleukin 2 receptor subunit gamma)
- SLAMF1 (signaling lymphocytic activation molecule family member 1)
- CD244 (CD244 molecule)
- NKG7 (natural killer cell granule protein 7)
- TBC1D10C (TBC1 domain family member 10C)
- CD48 (CD48 molecule)
- PIK3R5 (phosphoinositide-3-kinase regulatory subunit 5)
- CD6 (CD6 molecule)
- CYTH4 (cytohesin 4)
- TRGC2 (T cell receptor gamma constant 2)
- CD37 (CD37 molecule)
- FGR (FGR proto-oncogene, Src family tyrosine kinase)
- GBP5 (guanylate binding protein 5)
- DPEP2 (dipeptidase 2)
- ITGAL (integrin subunit alpha L)
- CD2 (CD2 molecule)
- ZAP70 (zeta chain of T cell receptor associated protein kinase 70)
- CD5 (CD5 molecule)
- CTSW (cathepsin W)
- SIRPG (signal regulatory protein gamma)
- CEACAM21 (CEA cell adhesion molecule 21)
- TRGV10 (T cell receptor gamma variable 10 (non-functional))
- IL16 (interleukin 16)
- NCR3 (natural cytotoxicity triggering receptor 3)
- KLRB1 (killer cell lectin like receptor B1)
- SH2D1A (SH2 domain containing 1A)
- GPR65 (G protein-coupled receptor 65)
- CD40LG (CD40 ligand)
- SELPLG (selectin P ligand)
- GZMB (granzyme B)
- IL2RB (interleukin 2 receptor subunit beta)
- TRAT1 (T cell receptor associated transmembrane adaptor 1)
- CD8B (CD8 subunit beta)
- IL18RAP (interleukin 18 receptor accessory protein)
- CD3D (CD3 delta subunit of T-cell receptor complex)
- CD247 (CD247 molecule)
- BIN2 (bridging integrator 2)
- C11orf21 (chromosome 11 open reading frame 21)
- SASH3 (SAM and SH3 domain containing 3)
- JAML (junction adhesion molecule like)
- GZMK (granzyme K)
- CD53 (CD53 molecule)
- SELL (selectin L)
- C16orf54 (chromosome 16 open reading frame 54)
